Relations of Homo sapiens MED13L in curated interaction databases, through Pathway Commons

MED13L interacts with ACAD11 (BioGRID) [PMID 24981860]; AR (IntAct/BioGRID) [PMID 33640491]; ATAD3B (BioGRID) [PMID 24981860]; BRD4 (BioGRID) [PMID 32416067]; CCNC (IntAct/BioGRID) [PMID 24981860, 26186194, 28514442, 33961781]; CDK19 (IntAct/BioGRID) [PMID 15175163, 23602568, 24981860, 26186194, 28514442, 32707033 and 1 more]; CDK8 (IntAct/BioGRID) [PMID 15175163, 23602568, 24981860, 26186194, 26496610, 28514442 and 3 more]; ESR2 (BioGRID) [PMID 29509190]; FBXL19 (BioGRID) [PMID 33961781]; FBXW7 (BioGRID) [PMID 23322298, 25720964, 26091241, 31285543]; HIF1A (IntAct/BioGRID) [PMID 23746844]; IMMT (IntAct/BioGRID) [PMID 30021884]; LACTB (IntAct/BioGRID) [PMID 30021884]; MAU2 (BioGRID) [PMID 31010829]; MED1 (IntAct/BioGRID) [PMID 15175163, 23322298, 24981860, 28514442, 33961781]; MED10 (IntAct/BioGRID) [PMID 14576168, 15175163, 24981860, 26344197, 33961781, 35271311]; MED11 (IntAct/BioGRID) [PMID 15175163, 24981860, 35271311]; MED12 (IntAct/BioGRID) [PMID 15175163, 24981860, 26344197, 26496610, 27684187, 33961781]; MED12L (BioGRID) [PMID 24981860]; MED13 (IntAct/BioGRID) [PMID 15175163, 24981860, 29568061]; MED14 (IntAct/BioGRID) [PMID 15175163, 24981860, 35271311]; MED15 (IntAct/BioGRID) [PMID 15175163, 24981860]; MED16 (IntAct/BioGRID) [PMID 15175163, 24981860, 26344197]; MED17 (IntAct/BioGRID) [PMID 15175163, 24981860, 33961781]; MED18 (IntAct/BioGRID) [PMID 15175163, 24981860, 28514442, 33961781].
MED13L interacts with MED19 (IntAct/BioGRID) [PMID 15175163, 21729782, 24981860, 26186194, 28514442, 33961781 and 1 more]; MED20 (IntAct/BioGRID) [PMID 15175163, 24981860, 33961781]; MED21 (IntAct/BioGRID) [PMID 15175163, 24981860, 28514442, 33961781, 35271311]; MED22 (IntAct/BioGRID) [PMID 15175163, 24981860, 33961781]; MED23 (IntAct/BioGRID) [PMID 15175163, 24981860, 25281560, 33961781]; MED24 (IntAct/BioGRID) [PMID 15175163, 24981860, 33961781]; MED26 (IntAct/BioGRID) [PMID 15175163, 21729782, 24981860]; MED27 (IntAct/BioGRID) [PMID 15175163, 24981860, 26344197, 35271311]; MED28 (IntAct/BioGRID) [PMID 15175163, 24981860, 33961781, 35271311]; MED29 (IntAct/BioGRID) [PMID 15175163, 24981860, 33961781, 35271311]; MED30 (IntAct/BioGRID) [PMID 15175163, 24981860]; MED31 (IntAct/BioGRID) [PMID 15175163, 24981860, 35271311]; MED4 (IntAct/BioGRID) [PMID 15175163, 24981860, 25281560, 33961781, 35271311]; MED6 (IntAct/BioGRID) [PMID 15175163, 24981860, 26344197]; MED7 (IntAct/BioGRID) [PMID 15175163, 24981860, 26186194, 28514442, 33961781]; MED8 (IntAct/BioGRID) [PMID 15175163, 24981860]; MED9 (IntAct/BioGRID) [PMID 14638676, 15175163, 24981860, 27684187, 35271311]; NIPBL (BioGRID) [PMID 31010829]; NPAS1 (BioGRID) [PMID 33961781]; NUDCD1 (IntAct) [PMID 29021621]; POLR2A (BioGRID) [PMID 24981860]; POLR2B (BioGRID) [PMID 24981860]; POLR2C (BioGRID) [PMID 24981860]; POLR2E (BioGRID) [PMID 24981860]; POLR2G (BioGRID) [PMID 24981860].
MED13L interacts with POLR2H (BioGRID) [PMID 24981860]; POLR2I (BioGRID) [PMID 24981860]; RBM11 (IntAct) [PMID 35914814]; RPAP2 (BioGRID) [PMID 24981860]; SGTB (IntAct/BioGRID) [PMID 26496610]; SORT1 (IntAct/BioGRID) [PMID 26496610]; SOX2 (BioGRID) [PMID 34732716]; SYNCRIP (IntAct/BioGRID) [PMID 26496610]; TOP3B (BioGRID) [PMID 35748872]; TP53BP1 (IntAct/BioGRID) [PMID 29656893]; TRIM25 (BioGRID) [PMID 29117863]; VIRMA (BioGRID) [PMID 29507755].
MED13L is in a complex with CCNC (CORUM) [PMID 15175163]; CDK19 (CORUM) [PMID 15175163]; CDK8 (CORUM) [PMID 15175163]; MED1 (CORUM) [PMID 14576168, 15175163]; MED10 (CORUM) [PMID 14576168, 15175163]; MED11 (CORUM) [PMID 14576168, 15175163]; MED12 (CORUM) [PMID 15175163]; MED13 (CORUM) [PMID 14576168, 15175163]; MED14 (CORUM) [PMID 14576168, 15175163]; MED15 (CORUM) [PMID 14576168, 15175163]; MED16 (CORUM) [PMID 14576168, 15175163]; MED17 (CORUM) [PMID 14576168, 15175163]; MED18 (CORUM) [PMID 14576168, 15175163]; MED19 (CORUM) [PMID 14576168, 15175163]; MED20 (CORUM) [PMID 14576168, 15175163]; MED21 (CORUM) [PMID 14576168, 15175163]; MED22 (CORUM) [PMID 14576168, 15175163]; MED23 (CORUM) [PMID 14576168, 15175163]; MED24 (CORUM) [PMID 14576168, 15175163]; MED25 (CORUM) [PMID 14576168, 15175163]; MED26 (CORUM) [PMID 14576168, 15175163]; MED27 (CORUM) [PMID 14576168, 15175163]; MED28 (CORUM) [PMID 15175163]; MED29 (CORUM) [PMID 14576168, 15175163]; MED30 (CORUM) [PMID 14576168, 15175163].
MED13L is in a complex with MED31 (CORUM) [PMID 14576168, 15175163]; MED4 (CORUM) [PMID 14576168, 15175163]; MED6 (CORUM) [PMID 14576168, 15175163]; MED7 (CORUM) [PMID 14576168, 15175163]; MED8 (CORUM) [PMID 14576168, 15175163]; MED9 (CORUM) [PMID 15175163]; OPA1 (CORUM) [PMID 14576168].